Organism: Homo sapiens
Source: Enrichr library PFOCR Pathways 2023
Set type: genes read from a pathway figure of a published paper
Resource: https://pfocr.wikipathways.org/

Genes (9):
BCL6B, ETV5, FOS, GDNF, GFRA1, GRB2, MYCN, RET, SRC

Gene list: PMC5341791 F3
Study: PMC5341791
